Organism: Rattus norvegicus
Source: Gene Ontology annotations
Aspect: molecular function
Evidence codes: IBA biological aspect of ancestor; IEA electronic annotation; ISO sequence orthology; ISS sequence or structural similarity

Genes annotated directly (1):
- Aptx (aprataxin): enables, IEA; ISS; IBA; ISO

GO term: DNA 5'-adenosine monophosphate hydrolase activity
Catalysis of the reactions: a 5'-end adenosine-5'-diphospho-5'-2'-deoxyribonucleoside-DNA + H2O = a 5'-end 5'-phospho-2'-deoxyribonucleoside-DNA + AMP + 2 H+; and: a 5'-end adenosine-5'-diphospho-5'-ribonucleoside-2'-deoxyribonucleotide-DNA + H2O = a 5'-end 5'-phospho-ribonucleoside-2'-deoxyribonucleotide-DNA + AMP + 2 H+. Nucleophilic release of a covalently linked adenylate residue from a DNA strand, leaving a 5' phosphate terminus.
Identifier: GO:0033699
Synonyms: DNA 5'-adenylate hydrolase activity
Parent terms: is a pyrophosphatase activity
